Disease: leprosy
Species: Mus musculus
Database: Alliance of Genome Resources disease annotations
Description: A primary bacterial infectious disease that results in infection located in superficial peripheral nerves, located in skin, located in mucous membranes of the upper respiratory tract, located in anterior chamber of the eyes, or located in testes, has material basis in Mycobacterium leprae, which is transmitted by aerosol spread from infected nasal secretions to exposed nasal and oral mucosa. The infection has symptom skin lesions, has symptom sensory loss, has symptom motor loss and has symptom eye damage.
Identifier: DOID:1024
Synonyms: Hansen's disease; Hansen disease; Leprosies; TLR1-RELATED CONDITION
Parent terms: is a primary bacterial infectious disease; is a testicular disease; is a eye disease; is a peripheral nervous system disease; is a Mycobacterium Infections; is a upper respiratory tract disease
Child terms with annotated genes: lepromatous leprosy (7); Paucibacillary Leprosy (2)
Evidence codes: IEA electronic annotation

Associated genes (12):
- Chit1 (chitinase 1): marker via orthology, IEA based on CHIT1 (Hsa)
- Ggt1 (gamma-glutamyltransferase 1): marker via orthology, IEA based on GGT1 (Hsa)
- H2-Eb1 (histocompatibility 2, class II antigen E beta): implicated via orthology, IEA based on HLA-DRB1 (Hsa)
- H2-Eb2 (histocompatibility 2, class II antigen E beta2): implicated via orthology, IEA based on HLA-DRB1 (Hsa)
- Il17a (interleukin 17A): marker via orthology, IEA based on IL17A (Hsa)
- Il17f (interleukin 17F): marker via orthology, IEA based on IL17F (Hsa)
- Lta (lymphotoxin A): implicated via orthology, IEA based on LTA (Hsa)
- Nod2 (nucleotide-binding oligomerization domain containing 2): implicated via orthology, IEA based on NOD2 (Hsa)
- Slc11a1 (solute carrier family 11 (proton-coupled divalent metal ion transporters), member 1): implicated via orthology, IEA based on SLC11A1 (Hsa)
- Tlr1 (toll-like receptor 1): implicated via orthology, IEA based on TLR1 (Hsa)
- Tlr2 (toll-like receptor 2): implicated via orthology, IEA based on TLR2 (Hsa)
- Tnf (tumor necrosis factor): implicated via orthology, IEA based on TNF (Hsa)

Further genes annotated to more specific terms (7):
C3, Cd163, Cfb, H2-Aa, Il27, Mbl2, Tap2
